deoxyuridine phosphorylase activity
Sus scrofa, Gene Ontology annotations

Catalysis of the reaction: 2'-deoxyuridine + phosphate = 2-deoxy-alpha-D-ribose 1-phosphate + uracil.

Identifier: GO:0047847
Parent terms: is a pyrimidine-nucleoside phosphorylase activity
Aspect: molecular function
Evidence codes: IEA electronic annotation

Genes annotated directly (1):
- UPP2 (uridine phosphorylase 2): enables, IEA
